Organism: Sus scrofa
Source: Gene Ontology annotations
Aspect: cellular component
Evidence codes: IBA biological aspect of ancestor; IEA electronic annotation

Genes annotated directly (3):
- PPP2CA (protein phosphatase 2 catalytic subunit alpha): part of, IEA
- PPP4R4 (protein phosphatase 4 regulatory subunit 4): part of, IBA; IEA
- PPP2R1A (protein phosphatase 2 scaffold subunit Aalpha): part of, IEA

Further genes annotated to more specific terms (44):
- CNEP1R1 (CTD nuclear envelope phosphatase 1 regulatory subunit 1)
- CTDNEP1 (CTD nuclear envelope phosphatase 1)
- IER5 (immediate early response 5)
- ITPR1 (inositol 1,4,5-trisphosphate receptor type 1)
- KRAS (KRAS proto-oncogene, GTPase)
- NCK1 (NCK adaptor protein 1)
- NKD1 (NKD inhibitor of WNT signaling pathway 1)
- PPP1CB (protein phosphatase 1 catalytic subunit beta)
- PPP1CC (protein phosphatase 1 catalytic subunit gamma)
- PPP1R10 (protein phosphatase 1 regulatory subunit 10)
- PPP1R12A (protein phosphatase 1 regulatory subunit 12A)
- PPP1R15A (protein phosphatase 1 regulatory subunit 15A)
- PPP1R15B (protein phosphatase 1 regulatory subunit 15B)
- PPP1R3A (protein phosphatase 1 regulatory subunit 3A)
- PPP1R3B (protein phosphatase 1 regulatory subunit 3B)
- PPP1R3C (protein phosphatase 1 regulatory subunit 3C)
- PPP1R3D (protein phosphatase 1 regulatory subunit 3D)
- PPP1R3E (protein phosphatase 1 regulatory subunit 3E)
- PPP1R3F (protein phosphatase 1 regulatory subunit 3F)
- PPP1R3G (protein phosphatase 1 regulatory subunit 3G)
- PPP2CB (protein phosphatase 2 catalytic subunit beta)
- PPP2R1B (protein phosphatase 2 scaffold subunit Abeta)
- PPP2R2A (protein phosphatase 2 regulatory subunit Balpha)
- PPP2R2B (protein phosphatase 2 regulatory subunit Bbeta)
- PPP2R2C (protein phosphatase 2 regulatory subunit Bgamma)
- PPP2R3A (protein phosphatase 2 regulatory subunit B''alpha)
- PPP2R3B (protein phosphatase 2 regulatory subunit B''beta)
- PPP2R5A (protein phosphatase 2 regulatory subunit B'alpha)
- PPP2R5B (protein phosphatase 2 regulatory subunit B'beta)
- PPP2R5C (protein phosphatase 2 regulatory subunit B'gamma)
- PPP2R5D (protein phosphatase 2 regulatory subunit B'delta)
- PPP2R5E (protein phosphatase 2 regulatory subunit B'epsilon)
- PPP3CA (protein phosphatase 3 catalytic subunit alpha)
- PPP3CB (protein phosphatase 3 catalytic subunit beta)
- PPP4R1 (protein phosphatase 4 regulatory subunit 1)
- PPP4R2 (protein phosphatase 4 regulatory subunit 2)
- PPP4R3A (protein phosphatase 4 regulatory subunit 3A)
- PPP4R3B (protein phosphatase 4 regulatory subunit 3B)
- PPP4R3C
- PRR3 (proline rich 3)
- PTPA (protein phosphatase 2 phosphatase activator)
- SHOC2 (SHOC2 leucine rich repeat scaffold protein)
- TOX4 (TOX high mobility group box family member 4)
- WDR82 (WD repeat domain 82)

GO term: protein serine/threonine phosphatase complex
A complex, normally consisting of a catalytic and a regulatory subunit, which catalyzes the removal of a phosphate group from a serine or threonine residue of a protein.
Identifier: GO:0008287
Parent terms: is a phosphatase complex
Child terms with annotated genes: protein phosphatase type 2A complex (17); protein phosphatase type 1 complex (19); calcineurin complex (3); protein phosphatase 4 complex (5); Nem1-Spo7 phosphatase complex (2)
